# Decreased Skeletal Muscle Weight MP:0010239

Organism: Mus musculus
Source: Enrichr library MGI Mammalian Phenotype Level 4 2024
Set type: genes associated with a phenotype
Resource: http://www.informatics.jax.org/

Genes (22):
- Barx2 (BarH-like homeobox 2)
- Col12a1 (collagen, type XII, alpha 1)
- Col6a3 (collagen, type VI, alpha 3)
- Dmd (dystrophin, muscular dystrophy)
- Dnm2 (dynamin 2)
- Efemp1 (epidermal growth factor-containing fibulin-like extracellular matrix protein 1)
- Fst (follistatin)
- Hoxc10 (homeobox C10)
- Ighmbp2 (immunoglobulin mu DNA binding protein 2)
- Magel2 (MAGE family member L2)
- Mtor (mechanistic target of rapamycin kinase)
- Myh3 (myosin, heavy polypeptide 3, skeletal muscle, embryonic)
- Nos1 (nitric oxide synthase 1, neuronal)
- Pax7 (paired box 7)
- Ppargc1a (peroxisome proliferative activated receptor, gamma, coactivator 1 alpha)
- Prmt7 (protein arginine N-methyltransferase 7)
- Rps6kb1 (ribosomal protein S6 kinase B1)
- Ryr1 (ryanodine receptor 1, skeletal muscle)
- Slc6a6 (solute carrier family 6 (neurotransmitter transporter, taurine), member 6)
- Stim1 (stromal interaction molecule 1)
- Wfikkn1 (WAP, FS, Ig, KU, and NTR-containing protein 1)
- Wfikkn2 (WAP, follistatin/kazal, immunoglobulin, kunitz and netrin domain containing 2)
